Gene set: Golgi trans cisterna
Species: Homo sapiens
Database: Enrichr library Jensen COMPARTMENTS
Set type: proteins located in a subcellular compartment
Resource: http://compartments.jensenlab.org/

Genes (122):
ATP6V0A1 MON2 FUT2 CDKN2A PMP22 GRK4 MYO5A ST6GAL1 CTSB PRPF40B RFX1 COG3 CD1E RAB6A GGA2 VPS54 NMT1 NSF ATP6V1A TRAPPC10 VTI1B APP FUT7 VPS51 VPS45
NPTN MBTPS1 GOLGB1 PREB ETFA PIK3C3 B4GALNT1 ANKRD27 RAB1A VPS8 MGAT4C COL6A1 PRPF40A HFE RER1 SEZ6L2 VPS28 HGS SERPINE2 KDELR1 RAB11A COPG2 RAB33B RAB2A RAB5A
FUT6 RIC1 EXOC3 GGA1 SH3BP5 DPP4 SORT1 GCNT1 S100A6 STX5 USO1 ATP11A TFR2 CFP TRPV2 SNX4 ICA1 VPS29 PSAP ATP6V0A2 ASGR1 ADGB OSBP VPS41 INPP5J
MATN4 ATP6V0A4 AMBP DNM1L DLEU2 GPSM1 PIK3R4 TGFBRAP1 ADAM28 PLEKHA8 SNX1 NMUR2 USP9X DOP1A COPZ1 ADAMTS5 GOLIM4 ARF1 VPS52 GOLPH3 REM1 SORL1 SYT1 AGFG1 GBF1
GOSR2 FURIN COPZ2 TRAPPC9 TRIM3 VPS4A VPS35 AP3D1 STX18 VPS53 TAMALIN SNX3 VPS18 MAN1A1 RASD1 BET1 SAR1A ARL13A B4GALT1 CYTH1 RAB1B SORCS1
